# OVOL2 (ovo like zinc finger 2)

Organism: Homo sapiens
Source: ChEA3 tissue library, fibroblast
Content: genes co-expressed with the factor in samples of this tissue

Co-expressed genes (300):
GAL3ST3, EPCAM, ANO9, KLHDC8A, ESRP1, MAPK4, MAL2, SCG3, P2RX2, GRIK5, VRTN, IGSF1, TMEM125, IGLON5, HOOK1, SALL4, CRIPTO, CAMSAP3, AP1M2, LSR, ZSCAN10, GABRB3, TSTD1, SHISA7, MMD2,
DENND1C, F11R, CBX2, AIF1L, RP11-804H8.5, NR5A1, NMRK2, KCNQ2, ARHGAP36, KDF1, IFITM5, PDZD4, MYCN, TERF1, KRT8P38, RP11-402P6.9, LLGL2, MBD3L3, RP11-356M20.1, TBL1YP1, RP13-75G22.1, WNK2, SSU72P6, PHC1, FGFR2,
KRT127P, SPINT1, ZIC2, RCOR2, RP11-274M17.1, SEPHS1, BTBD6P1, RP11-265G8.3, UGT3A2, ADD2, ST13P21, MESTP4, CLDN7, CLDN6, LIN28A, B4GALNT3, KRT18P47, RPL9P5, SINHCAF, CHCHD3P1, YBX2, CAMKV, CKMT1A, ABHD17AP9, PRAMEF12,
LHFPL4, LIN28B, AC004941.5, GLDC, JPH1, RPL7P4, JPH3, B3GNT7, NALF2, KCNK12, SALL1P1, RPS2P24, WIZP1, ZIC3, VANGL2, CTSV, PRSS8, RNF44, SLC35G3, CHST4, ALOX5, PROKR1, SYT6, L1TD1, RP11-467L19.11,
SALL2, FBN3, COL9A3, CNMD, N4BP3, CRIP3, OTX2, TRIM24, CDC42BPG, LRRN1, CCDC88C, MAP7, CBLC, PRSS45P, CXADR, CRABP1, CD24, TPT1P3, RBMXP4, CGNL1, GPC4, TRIM71, NKAIN1, PIM2, JARID2,
PPP1R2P6, EPHX3, IGF2BP1, TDRP, TUNAR, CUX2, USP44, SBK1, CNTNAP2, SLC7A3, UNC13A, C13orf42, PRKCB, ALPL, KCNK5, ARHGEF16, PHF21B, RP4-682E18.1, RP11-613G13.1, HNRNPCP10, TENT5B, RPL23AP26, RP4-764D2.1, CACNA1B, KIF26A,
ST14, ZFP42, JAKMIP1, IQGAP2, HMGB1P16, NASP, PRSS50, COBL, ARHGAP4, CDH1, PTPRZ1, MTCO1P31, SORL1, TTC9, CACNA2D2, GALNT17, GAPDHP76, LARGE2, HID1, PROM1, ACVR2B, CALB1, EPHA1, CLDN3, FGFR4,
RP11-718B12.1, CGN, TAFA4, RP1-101G11.2, NBEAL2, CDH3, EXOC5P1, TC2N, PTPN6, VDAC2P3, CHD7, CECR2, GRID2, POLR3G, BEND4, LRATD2, PNMA3, RP11-58A17.2, STK26, TMEFF1, DMRTA2, VWDE, RCC2, PRKCG, STRBP,
VASH2, PCDHA1, H3C9P, ITLN2, PALM3, AC025750.5, NECTIN1, PLEKHG4B, DNMT3B, PCDH1, TUBB2B, HSD11B2, SYT4, PSIP1, ALPK3, SEMA4D, TCF15, SNRPN, RP11-482L11.1, ATP5F1BP1, COL26A1, DSG2, PLPPR3, NMU, AASS,
IGDCC3, TJP3, HCN4, AC004938.5, GHSR, LCK, GPRIN2, RPS15AP24, RPRML, IGBP1P3, BEND3, PALD1, NRAP, PRR36, MEX3A, SCGB3A2, RPS4XP18, RAB17, LHX3, RBPMS2, RAB11FIP4, ARID3B, FAM169A, IGF2BP3, PIP5K1B,
PRDM14, SLC16A1, PODXL, APELA, SMPDL3B, FRAT2, CACNG5, FGFBP3, PLP1, FAM124A, GH2, RBM47, SPTBN2, ENTREP2, LAPTM4B, GABRD, MBTD1, CYP2S1, FOXD3, NR6A1, LRRK1, CELF3, RIMS4, IGSF9B, SLC2A3,
VN1R51P, ARL6IP1P2, SPINT2, KDR, FNBP1L, CHST8, RP4-575N6.2, KLHL23, AFDN, CTB-187L3.1, DSC2, RPS26P2, INPP5F, GABRP, TNFRSF8, SOD1P3, LRRTM3, GLS2, KIF21B, CDK18, FZD5, MAP3K9, CELSR3, PRKCQ, CARMIL2
